Organism: Mus musculus
Source: Alliance of Genome Resources curated wild-type expression
Aspect: anatomical structure

Genes expressed here (2):
- Cblif (cobalamin binding intrinsic factor): (TS28, immunohistochemistry) PMID:34391772
- Pgc (progastricsin (pepsinogen C)): (TS28, knock-in reporter) PMID:34391772; (TS28, immunohistochemistry) PMID:34391772

Structure: stomach lesser curvature
Identifier: EMAPA:37754
Parent terms: is a stomach region
